Organism: Canis lupus familiaris
Source: Gene Ontology annotations
Aspect: molecular function
Evidence codes: IBA biological aspect of ancestor; IEA electronic annotation

Genes annotated directly (1):
- CDIPT: enables, IEA; IBA

GO term: CDP-diacylglycerol-inositol 3-phosphatidyltransferase activity
Catalysis of the reaction: myo-inositol + CDP-diacylglycerol = 1-phosphatidyl-1D-myo-inositol + CMP + H+.
Identifier: GO:0003881
Synonyms: phosphatidylinositol synthase activity
Parent terms: is a CDP-alcohol phosphatidyltransferase activity
